Organism: Sus scrofa
Source: Gene Ontology annotations
Aspect: biological process
Evidence codes: IBA biological aspect of ancestor; IEA electronic annotation

Genes annotated directly (4):
- PLA2G4E (phospholipase A2 group IVE): involved in, IEA
- PLAAT1 (phospholipase A and acyltransferase 1): involved in, IBA; IEA
- PLAAT3 (phospholipase A and acyltransferase 3): involved in, IBA
- PLAAT5 (phospholipase A and acyltransferase 5): involved in, IBA

GO term: N-acylphosphatidylethanolamine metabolic process
The chemical reactions and pathways involving N-acylphosphatidylethanolamines. An N-acylphosphatidylethanolamine is a phosphatidylethanolamine substituted at nitrogen by an acyl group.
Identifier: GO:0070292
Synonyms: N-acylphosphatidylethanolamine metabolism; NAPE metabolic process; NAPE metabolism
Parent terms: is a phosphatidylethanolamine metabolic process
